SPAG17 (Homo sapiens): relations recorded in curated interaction databases

SPAG17 interacts with AGR2 (BioGRID) [PMID 30575818]; CIT (BioGRID) [PMID 31586073]; NEK4 (IntAct/BioGRID) [PMID 25798074]; PRKCSH (IntAct/BioGRID) [PMID 30021884]; PRKN (BioGRID) [PMID 35256949]; TRIM25 (BioGRID) [PMID 29117863]; UBE2O (BioGRID) [PMID 36273042].